Organism: Rattus norvegicus
Source: Alliance of Genome Resources disease annotations
Evidence codes: IEA electronic annotation

Associated genes (2):
- Pdgfb (platelet derived growth factor subunit B): implicated via orthology, IEA based on PDGFB (Hsa)
- Col1a1 (collagen type I alpha 1 chain): implicated via orthology, IEA based on COL1A1 (Hsa)

Disease: dermatofibrosarcoma protuberans
A fibrosarcoma that is located in the dermis laryer of the skin and that begins as a hard nodule and grows slowly.
Identifier: DOID:3507
Synonyms: Bednar's tumor; Bednar tumor; Darier Ferrand Tumor; Darier Hoffmann Tumor; dermatofibrosarcoma; Dermatofibrosarcoma Protuberans, Giant Cell
Parent terms: is a fibrosarcoma
